Gene list: LU65
Species: Homo sapiens
Database: Harmonizome dataset CCLE Cell Line Gene Mutation Profiles
Description: A immortal human cell line cell that has the characteristics: Human lung carcinoma cell line. TKG0442(Deposited from Tohoku Univ.). (Cell Line Ontology, CLO_0050059)
Set type: cell line
Association: gene-cell line associations by mutation of gene in cell line
Measurement: gene mutation by hybrid capture sequencing

Genes (111):
- XPO5 (exportin 5)
- STK31 (serine/threonine kinase 31)
- ETV1 (ETS variant transcription factor 1)
- ALPK2 (alpha kinase 2)
- HSP90AA1 (heat shock protein 90 alpha family class A member 1)
- TP53 (tumor protein p53)
- MSH6 (mutS homolog 6)
- CLTCL1 (clathrin heavy chain like 1)
- MAML2 (mastermind like transcriptional coactivator 2)
- TIAM1 (TIAM Rac1 associated GEF 1)
- ATF1 (activating transcription factor 1)
- UNC13C (unc-13 homolog C)
- HSP90B1 (heat shock protein 90 beta family member 1)
- CYLD (CYLD lysine 63 deubiquitinase)
- EPHA6 (EPH receptor A6)
- CARD10 (caspase recruitment domain family member 10)
- FGR (FGR proto-oncogene, Src family tyrosine kinase)
- MAML3 (mastermind like transcriptional coactivator 3)
- MAP2K6 (mitogen-activated protein kinase kinase 6)
- PAX3 (paired box 3)
- SEMA5B (semaphorin 5B)
- ADAMTS19 (ADAM metallopeptidase with thrombospondin type 1 motif 19)
- HNF1A (HNF1 homeobox A)
- CHIC2 (cysteine rich hydrophobic domain 2)
- KRAS (KRas proto-oncogene, GTPase)
- JARID2 (jumonji and AT-rich interaction domain containing 2)
- EDN1 (endothelin 1)
- DNAH8 (dynein axonemal heavy chain 8)
- VRK3 (VRK serine/threonine kinase 3)
- TRPS1 (transcriptional repressor GATA binding 1)
- PRKDC (protein kinase, DNA-activated, catalytic subunit)
- LGR5 (leucine rich repeat containing G protein-coupled receptor 5)
- CREB3L2 (cAMP responsive element binding protein 3 like 2)
- PTPRD (protein tyrosine phosphatase receptor type D)
- RARB (retinoic acid receptor beta)
- MYLK3 (myosin light chain kinase 3)
- SUFU (SUFU negative regulator of hedgehog signaling)
- LRP2 (LDL receptor related protein 2)
- TLK1 (tousled like kinase 1)
- CEP43 (centrosomal protein 43)
- AKAP12 (A-kinase anchoring protein 12)
- EPHB6 (EPH receptor B6)
- NFIA (nuclear factor I A)
- NTRK3 (neurotrophic receptor tyrosine kinase 3)
- CACNB2 (calcium voltage-gated channel auxiliary subunit beta 2)
- RUNX1T1 (RUNX1 partner transcriptional co-repressor 1)
- DCLK3 (doublecortin like kinase 3)
- GRIA3 (glutamate ionotropic receptor AMPA type subunit 3)
- ITPR2 (inositol 1,4,5-trisphosphate receptor type 2)
- ITGB1 (integrin subunit beta 1)
- ADGRG4 (adhesion G protein-coupled receptor G4)
- TNFSF11 (TNF superfamily member 11)
- MYLK (myosin light chain kinase)
- SPEN (spen family transcriptional repressor)
- ECM1 (extracellular matrix protein 1)
- RPS6KA5 (ribosomal protein S6 kinase A5)
- VEGFC (vascular endothelial growth factor C)
- BTG1 (BTG anti-proliferation factor 1)
- TPM3 (tropomyosin 3)
- CDK14 (cyclin dependent kinase 14)
- GUCY2C (guanylate cyclase 2C)
- EIF4B (eukaryotic translation initiation factor 4B)
- TRIP13 (thyroid hormone receptor interactor 13)
- ARHGAP26 (Rho GTPase activating protein 26)
- STAT1 (signal transducer and activator of transcription 1)
- SMURF2 (SMAD specific E3 ubiquitin protein ligase 2)
- CDKN2A (cyclin dependent kinase inhibitor 2A)
- STK25 (serine/threonine kinase 25)
- PKHD1 (PKHD1 ciliary IPT domain containing fibrocystin/polyductin)
- NPRL2 (NPR2 like, GATOR1 complex subunit)
- PTPN22 (protein tyrosine phosphatase non-receptor type 22)
- FLNB (filamin B)
- BIRC2 (baculoviral IAP repeat containing 2)
- RAP1GDS1 (Rap1 GTPase-GDP dissociation stimulator 1)
- RB1 (RB transcriptional corepressor 1)
- MAF (MAF bZIP transcription factor)
- BLM (BLM RecQ like helicase)
- TTN (titin)
- LATS2 (large tumor suppressor kinase 2)
- FLI1 (Fli-1 proto-oncogene, ETS transcription factor)
- DACH1 (dachshund family transcription factor 1)
- NCAM1 (neural cell adhesion molecule 1)
- TEC (tec protein tyrosine kinase)
- FCRL4 (Fc receptor like 4)
- NPM1 (nucleophosmin 1)
- RECQL4 (RecQ like helicase 4)
- PGR (progesterone receptor)
- HMMR (hyaluronan mediated motility receptor)
- PCM1 (pericentriolar material 1)
- ADAM28 (ADAM metallopeptidase domain 28)
- AIFM3 (AIF family member 3)
- AURKC (aurora kinase C)
- FN1 (fibronectin 1)
- MAK (male germ cell associated kinase)
- AAK1 (AP2 associated kinase 1)
- FOXP1 (forkhead box P1)
- TGFB2 (transforming growth factor beta 2)
- KAT6B (lysine acetyltransferase 6B)
- MAP3K14 (mitogen-activated protein kinase kinase kinase 14)
- TMEM123 (transmembrane protein 123)
- ZNF423 (zinc finger protein 423)
- NR1H2 (nuclear receptor subfamily 1 group H member 2)
- IRAK2 (interleukin 1 receptor associated kinase 2)
- DDR2 (discoidin domain receptor tyrosine kinase 2)
- ASPH (aspartate beta-hydroxylase)
- MAP2K1 (mitogen-activated protein kinase kinase 1)
- PIK3C2G (phosphatidylinositol-4-phosphate 3-kinase catalytic subunit type 2 gamma)
- HIF1A (hypoxia inducible factor 1 subunit alpha)
- PIK3C2A (phosphatidylinositol-4-phosphate 3-kinase catalytic subunit type 2 alpha)
- CTBP2 (C-terminal binding protein 2)
- ILK (integrin linked kinase)
